# anterograde synaptic vesicle transport

Organism: Homo sapiens
Source: SynGO

Annotated genes (1):
- MADD (MAP kinase activating death domain): PMID 18849981 (cultneuron, confocal, wffluo, rnai, overexpression)

GO term: GO:0048490
